Bacillus subtilis subsp. subtilis str. 168: curated Gene Ontology annotations (part 5 of 6)
Source: UniProt-GOA
Evidence codes: EXP inferred from experiment; IDA direct assay; IEP expression pattern; IGC genomic context; IGI genetic interaction; IMP mutant phenotype; IPI physical interaction; ISA sequence alignment; ISS sequence or structural similarity; NAS non-traceable author statement; TAS traceable author statement

protein binding (molecular function, GO:0005515)
- ponA: enables, IPI with UniProtKB:Q01466 PMID:17427287
- pbpD: enables, IPI with UniProtKB:Q01466 PMID:17427287
- sda (Sporulation inhibitor sda): enables, IPI with UniProtKB:P16497 PMID:19040634
- ptsH: enables, IPI with UniProtKB:P25144 PMID:21630458; enables, IPI with UniProtKB:P25144 PMID:22512862
- pbpG: enables, IPI with UniProtKB:Q01466 PMID:17427287
- scpA: enables, IPI with UniProtKB:P35155 PMID:12065423; enables, IPI with UniProtKB:P51834 PMID:12065423; enables, IPI with UniProtKB:P51834 PMID:12100548
- icd: enables, IPI with UniProtKB:P49814 PMID:24325460
- glnA: enables, IPI with UniProtKB:P37582 PMID:18195355; enables, IPI with UniProtKB:P37582 PMID:18331450; enables, IPI with UniProtKB:Q45666 PMID:21435182
- ykoT (Uncharacterized glycosyltransferase YkoT): enables, IPI with UniProtKB:O31501 PMID:21630458; enables, IPI with UniProtKB:P71012 PMID:21630458
- flhF: enables, IPI with UniProtKB:P40742 PMID:22056770
- spo0F (Sporulation initiation phosphotransferase F): enables, IPI with UniProtKB:P16497 PMID:19040634; enables, IPI with UniProtKB:O34327 PMID:21346797; enables, IPI with UniProtKB:P16497 PMID:21346797
- rapJ (Response regulator aspartate phosphatase J): enables, IPI with UniProtKB:P06628 PMID:21346797; enables, IPI with UniProtKB:P06628 PMID:23526881; enables, IPI with UniProtKB:P94416 PMID:23526881
- pbpB: enables, IPI with UniProtKB:P16655 PMID:18621900; enables, IPI with UniProtKB:P16655 PMID:20870765; enables, IPI with UniProtKB:P16655 PMID:21630458
- dnaB: enables, IPI with UniProtKB:C0SPC1 PMID:35576203
- pbpC: enables, IPI with UniProtKB:Q01466 PMID:17427287
- cotZ (Spore coat protein Z): enables, IPI with UniProtKB:Q08311 PMID:19304857
- abrB: enables, IPI with UniProtKB:O31697 PMID:18840696; enables, IPI with UniProtKB:P39914 PMID:33722570
- hprK (HPr kinase/phosphorylase): enables, IPI with UniProtKB:O31435 PMID:25278935; enables, IPI with UniProtKB:P11065 PMID:25278935; enables, IPI with UniProtKB:P96716 PMID:25278935
- spoIIIAH (Stage III sporulation protein AH): enables, IPI with UniProtKB:P71044 PMID:21097616; enables, IPI with UniProtKB:P71044 PMID:22431604; enables, IPI with UniProtKB:P71044 PMID:22431613
- ctaB1 (Protoheme IX farnesyltransferase 1): enables, IPI with UniProtKB:P12946 PMID:15491161
- pyrG (CTP synthase): enables, IPI with UniProtKB:P39914 PMID:33722570
- resA (Thiol-disulfide oxidoreductase ResA): enables, IPI with UniProtKB:P24469 PMID:16537372
- ytsJ: enables, IPI with UniProtKB:P39914 PMID:33722570
- ftsZ: enables, IPI with UniProtKB:O31728 PMID:16796675; enables, IPI with UniProtKB:O34894 PMID:16796675; enables, IPI with UniProtKB:P28264 PMID:16796675
- mbl: enables, IPI with UniProtKB:P33166 PMID:20133608
- brxC: enables, IPI with UniProtKB:P54534 PMID:33722570; enables, IPI with UniProtKB:P50863 PMID:33722570; enables, IPI with UniProtKB:P08874 PMID:33722570
- fliJ: enables, IPI with UniProtKB:P35620 PMID:20534509
- mecA (Adapter protein MecA 1): enables, IPI with UniProtKB:P37571 PMID:16525504; enables, IPI with UniProtKB:P37571 PMID:21368759
- smc: enables, IPI with UniProtKB:P35154 PMID:12065423; enables, IPI with UniProtKB:P35155 PMID:12065423; enables, IPI with UniProtKB:P35154 PMID:12100548
- spoIIAB (Anti-sigma F factor): enables, IPI with UniProtKB:O31435 PMID:25278935
- spx (Global transcriptional regulator Spx): enables, IPI with UniProtKB:O31606 PMID:19074380; enables, IPI with UniProtKB:O31606 PMID:21378193; enables, IPI with UniProtKB:P37871 PMID:22307755
- comA (Transcriptional regulatory protein ComA): enables, IPI with UniProtKB:P71002 PMID:22215984
- spoVM (Stage V sporulation protein M): enables, IPI with UniProtKB:P35149 PMID:17427285
- cymR: enables, IPI with UniProtKB:P37887 PMID:18974048
- fdhE: enables, IPI with UniProtKB:O05396 PMID:34748728
- pfkA (ATP-dependent 6-phosphofructokinase): enables, IPI with UniProtKB:O31774 PMID:21803996; enables, IPI with UniProtKB:P39914 PMID:33722570
- divIB (Cell division protein DivIB): enables, IPI with UniProtKB:Q07868 PMID:18621900; enables, IPI with UniProtKB:Q07868 PMID:20870765; enables, IPI with UniProtKB:Q07868 PMID:21630458
- sufU (Zinc-dependent sulfurtransferase SufU): enables, IPI with UniProtKB:O32164 PMID:21236255
- flhA: enables, IPI with UniProtKB:P20487 PMID:20534509
- swrC (Swarming motility protein SwrC): enables, IPI with UniProtKB:O07523 PMID:21630458; enables, IPI with UniProtKB:O34755 PMID:21630458; enables, IPI with UniProtKB:P45920 PMID:21630458
- spoIIP (Stage II sporulation protein P): enables, IPI with UniProtKB:P07372 PMID:17376078
- divIVA: enables, IPI with UniProtKB:O32049 PMID:22582279
- rnjB: enables, IPI with UniProtKB:Q45493 PMID:21764917; enables, IPI with UniProtKB:Q45493 PMID:21893285
- cotC (Spore coat protein C): enables, IPI with UniProtKB:O31802 PMID:18065538; enables, IPI with UniProtKB:O31802 PMID:20023017
- glnK: enables, IPI with UniProtKB:Q45666 PMID:21435182; enables, IPI with UniProtKB:Q45666 PMID:23535029
- spoIIR (Signaling protein SpoIIR): enables, IPI with UniProtKB:P13801 PMID:18378688
- yabT (Serine/threonine-protein kinase YabT): enables, IPI with UniProtKB:O31435 PMID:25278935; enables, IPI with UniProtKB:O34507 PMID:25278935; enables, IPI with UniProtKB:P96716 PMID:25278935
- dnaA: enables, IPI with UniProtKB:P37542 PMID:16461910; enables, IPI with UniProtKB:P37522 PMID:18854156; enables, IPI with UniProtKB:P37542 PMID:21630458
- yhdK (Probable anti-sigma-M factor YhdK): enables, IPI with UniProtKB:O07581 PMID:14993308
- ccrZ: enables, IPI with UniProtKB:P07908 PMID:35576203; enables, IPI with UniProtKB:P05648 PMID:35576203
- rtpA: enables, IPI with UniProtKB:Q9X6J6 PMID:19164760
- spoIVFB (Stage IV sporulation protein FB): enables, IPI with UniProtKB:P12254 PMID:19805276
- rpsK (Small ribosomal subunit protein uS11): enables, IPI with UniProtKB:P39914 PMID:33722570; enables, IPI with UniProtKB:P04969 PMID:33722570
- ftsA: enables, IPI with UniProtKB:O34894 PMID:16796675; enables, IPI with UniProtKB:P17865 PMID:16796675; enables, IPI with UniProtKB:O34894 PMID:21630458
- ftsL (Cell division protein FtsL): enables, IPI with UniProtKB:P37471 PMID:18621900; enables, IPI with UniProtKB:P37471 PMID:20644139
- gatA (Glutamyl-tRNA(Gln) amidotransferase subunit A): enables, IPI with UniProtKB:P39914 PMID:33722570
- addB (ATP-dependent helicase/deoxyribonuclease subunit B): enables, IPI with UniProtKB:P23478 PMID:24670664
- rsoA (Sigma-O factor regulatory protein RsoA): enables, IPI with UniProtKB:O34843 PMID:19940246; enables, IPI with UniProtKB:P37871 PMID:19940246
- spoIISB (Stage II sporulation protein SB): enables, IPI with UniProtKB:O34853 PMID:21147767
- ezrA: enables, IPI with UniProtKB:P17865 PMID:16796675; enables, IPI with UniProtKB:P28264 PMID:16796675; enables, IPI with UniProtKB:P17865 PMID:21630458
- fliT (Flagellar protein FliT): enables, IPI with UniProtKB:P39738 PMID:20534509
- zapA (Cell division protein ZapA): enables, IPI with UniProtKB:P17865 PMID:16796675; enables, IPI with UniProtKB:P17865 PMID:21630458
- tagG (Teichoic acid translocation permease protein TagG): enables, IPI with UniProtKB:P42954 PMID:18156271
- spoIVFA (Stage IV sporulation protein FA): enables, IPI with UniProtKB:O35002 PMID:24243021
- spoIIQ: enables, IPI with UniProtKB:P49785 PMID:21097616; enables, IPI with UniProtKB:P49785 PMID:22431604; enables, IPI with UniProtKB:P49785 PMID:22431613
- cotE: enables, IPI with UniProtKB:P37963 PMID:22773792
- ywqJ (Toxin YwqJ): enables, IPI with UniProtKB:O31501 PMID:21630458
- ydgH (Putative membrane protein YdgH): enables, IPI with UniProtKB:O31501 PMID:21630458; enables, IPI with UniProtKB:P45920 PMID:21630458
- soj: enables, IPI with UniProtKB:P05648 PMID:18854156
- spoIVA: enables, IPI with UniProtKB:P37817 PMID:17427285; enables, IPI with UniProtKB:P37963 PMID:19702880; enables, IPI with UniProtKB:O32062 PMID:19702880
- minD (Septum site-determining protein MinD): enables, IPI with UniProtKB:P96716 PMID:25374563; enables, IPI with UniProtKB:Q01463 PMID:25374563
- desR (Transcriptional regulatory protein DesR): enables, IPI with UniProtKB:O34757 PMID:19805278
- forE: enables, IPI with UniProtKB:O34720 PMID:40855134; enables, IPI with UniProtKB:O34720 PMID:34748728
- yveL (Putative tyrosine-protein kinase YveL): enables, IPI with UniProtKB:P96715 PMID:25278935; enables, IPI with UniProtKB:P96715 PMID:25374563
- rpsB (Small ribosomal subunit protein uS2): enables, IPI with UniProtKB:P39914 PMID:33722570
- mdh (Malate dehydrogenase): enables, IPI with UniProtKB:P39126 PMID:24325460
- tuf (Elongation factor Tu): enables, IPI with UniProtKB:Q01465 PMID:19192185; enables, IPI with UniProtKB:P39751 PMID:20133608; enables, IPI with UniProtKB:Q01465 PMID:20133608
- rapF (Regulatory protein RapF): enables, IPI with UniProtKB:P14204 PMID:22215984; enables, IPI with UniProtKB:P71001 PMID:22215984
- gapB: enables, IPI with UniProtKB:P39914 PMID:33722570
- yhaP (Uncharacterized protein YhaP): enables, IPI with UniProtKB:O31501 PMID:21630458
- hpr: enables, IPI with UniProtKB:O34483 PMID:25278935
- rpoC: enables, IPI with UniProtKB:C0H3R4 PMID:19940246; enables, IPI with UniProtKB:O31602 PMID:22307755
- ywqD (Tyrosine-protein kinase YwqD): enables, IPI with UniProtKB:O34483 PMID:25278935; enables, IPI with UniProtKB:O34507 PMID:25278935; enables, IPI with UniProtKB:P37562 PMID:25278935
- gltC: enables, IPI with UniProtKB:P39633 PMID:17994626
- fliD (Flagellar hook-associated protein 2): enables, IPI with UniProtKB:P39740 PMID:20534509
- ktrB (Ktr system potassium uptake protein B): enables, IPI with UniProtKB:O32080 PMID:23598340
- ylxH (Flagellum site-determining protein YlxH): enables, IPI with UniProtKB:Q01960 PMID:22056770
- mreC: enables, IPI with UniProtKB:Q01467 PMID:17427287; enables, IPI with UniProtKB:Q796K8 PMID:17427287; enables, IPI with UniProtKB:P39793 PMID:17427287
- addA: enables, IPI with UniProtKB:P23477 PMID:24670664
- ugtP: enables, IPI with UniProtKB:P17865 PMID:17662947
- bdr (Bacilliredoxin reductase Bdr): enables, IPI with UniProtKB:P39914 PMID:33722570
- comN (Post-transcriptional regulator ComN): enables, IPI with UniProtKB:P71021 PMID:22582279
- pyrAA (Carbamoyl phosphate synthase pyrimidine-specific small chain): enables, IPI with UniProtKB:P39914 PMID:33722570
- phrC: enables, IPI with UniProtKB:O34327 PMID:23526881
- rplA (Large ribosomal subunit protein uL1): enables, IPI with UniProtKB:P38424 PMID:17981968
- spoIID (Stage II sporulation protein D): enables, IPI with UniProtKB:P37968 PMID:17376078
- ydjG: enables, IPI with UniProtKB:O35004 PMID:34777311
- fdhD: enables, IPI with UniProtKB:Q795Y4 PMID:34748728
- pbpH (Penicillin-binding protein H): enables, IPI with UniProtKB:Q01466 PMID:17427287
- tagF (Teichoic acid poly(glycerol phosphate) polymerase): enables, IPI with UniProtKB:P27621 PMID:18156271
- mreD (Rod shape-determining protein MreD): enables, IPI with UniProtKB:O34753 PMID:18156271; enables, IPI with UniProtKB:P42954 PMID:18156271; enables, IPI with UniProtKB:Q01466 PMID:17427287
- pyrH (Uridylate kinase): enables, IPI with UniProtKB:P39914 PMID:33722570
- cotU (Spore coat protein U): enables, IPI with UniProtKB:P07790 PMID:18065538; enables, IPI with UniProtKB:P07790 PMID:20023017
- rplF (Large ribosomal subunit protein uL6): enables, IPI with UniProtKB:P38424 PMID:17981968
- rnjA: enables, IPI with UniProtKB:O31760 PMID:21764917; enables, IPI with UniProtKB:O31774 PMID:21803996; enables, IPI with UniProtKB:O31760 PMID:21893285
- yabA: enables, IPI with UniProtKB:P05648 PMID:16461910; enables, IPI with UniProtKB:P05649 PMID:16461910; enables, IPI with UniProtKB:P05648 PMID:21630458
- pyrE (Orotate phosphoribosyltransferase): enables, IPI with UniProtKB:P39914 PMID:33722570
- pspA: enables, IPI with UniProtKB:O34789 PMID:34777311; enables, IPI with UniProtKB:O35004 PMID:34777311
- glnR: enables, IPI with UniProtKB:P12425 PMID:18195355; enables, IPI with UniProtKB:P12425 PMID:18331450
- rsbS (RsbT antagonist protein RsbS): enables, IPI with UniProtKB:P42411 PMID:21630458; enables, IPI with UniProtKB:P42411 PMID:25278935
- pyrAB (Carbamoyl phosphate synthase pyrimidine-specific large chain): enables, IPI with UniProtKB:P39914 PMID:33722570
- pdxS: enables, IPI with UniProtKB:P37528 PMID:17159152
- rpsL (Small ribosomal subunit protein uS12): enables, IPI with UniProtKB:P39914 PMID:33722570
- cccA (Cytochrome c-550): enables, IPI with UniProtKB:P35160 PMID:16537372
- pbpI (Penicillin-binding protein 4B): enables, IPI with UniProtKB:Q01466 PMID:17427287
- spoIIGA: enables, IPI with UniProtKB:P39151 PMID:18378688
- divIC (Cell division protein DivIC): enables, IPI with UniProtKB:Q07867 PMID:18621900; enables, IPI with UniProtKB:Q07867 PMID:20644139
- ktrA: enables, IPI with UniProtKB:O32081 PMID:23598340
- spoIISA (Stage II sporulation protein SA): enables, IPI with UniProtKB:O34800 PMID:21147767
- dnaX (DNA polymerase III subunit tau): enables, IPI with UniProtKB:Q9X4C9 PMID:19415803
- ydjI: enables, IPI with UniProtKB:P54617 PMID:34777311; enables, IPI with UniProtKB:O35004 PMID:34777311
- pdxT: enables, IPI with UniProtKB:P37527 PMID:17159152
- recA (Protein RecA): enables, IPI with UniProtKB:P39813 PMID:17803906; enables, IPI with UniProtKB:P39813 PMID:21630458; enables, IPI with UniProtKB:P37475 PMID:25374563
- tagB (Teichoic acid glycerol-phosphate primase): enables, IPI with UniProtKB:P13485 PMID:18156271
- rny: enables, IPI with UniProtKB:O34529 PMID:21803996; enables, IPI with UniProtKB:P37869 PMID:21803996; enables, IPI with UniProtKB:P50849 PMID:21803996
- bdhA: enables, IPI with UniProtKB:P39914 PMID:33722570
- rapH (Response regulator aspartate phosphatase H): enables, IPI with UniProtKB:P06628 PMID:21346797
- racA (Chromosome-anchoring protein RacA): enables, IPI with UniProtKB:P37475 PMID:25374563; enables, IPI with UniProtKB:P37562 PMID:25374563
- sucC (Succinate--CoA ligase [ADP-forming] subunit beta): enables, IPI with UniProtKB:P39914 PMID:33722570
- cshA: enables, IPI with UniProtKB:O31774 PMID:21803996
- rpoA: enables, IPI with UniProtKB:P25144 PMID:22512862; enables, IPI with UniProtKB:P39779 PMID:22512862
- folD (Bifunctional protein FolD): enables, IPI with UniProtKB:P39914 PMID:33722570
- sepF: enables, IPI with UniProtKB:P17865 PMID:16796675; enables, IPI with UniProtKB:P17865 PMID:21224850; enables, IPI with UniProtKB:P17865 PMID:21630458
- rsbT (Serine/threonine-protein kinase RsbT): enables, IPI with UniProtKB:P42410 PMID:21630458; enables, IPI with UniProtKB:O31435 PMID:25278935; enables, IPI with UniProtKB:P42410 PMID:25278935
- clpC (Negative regulator of genetic competence ClpC/MecB): enables, IPI with UniProtKB:P37958 PMID:16525504; enables, IPI with UniProtKB:P37958 PMID:21368759
- spxH: enables, IPI with UniProtKB:O31602 PMID:19074380; enables, IPI with UniProtKB:O31602 PMID:21378193; enables, IPI with UniProtKB:O32302 PMID:21378193
- ybdM (Probable serine/threonine-protein kinase YbdM): enables, IPI with UniProtKB:O34483 PMID:25278935; enables, IPI with UniProtKB:O34507 PMID:25278935; enables, IPI with UniProtKB:P10728 PMID:25278935
- brxB: enables, IPI with UniProtKB:P39914 PMID:33722570
- dnaI: enables, IPI with UniProtKB:P37469 PMID:16796675; enables, IPI with UniProtKB:P37469 PMID:19192185; enables, IPI with UniProtKB:P37469 PMID:21630458
- safA: enables, IPI with UniProtKB:P35149 PMID:19702880
- dprA: enables, IPI with UniProtKB:P16971 PMID:17803906; enables, IPI with UniProtKB:P16971 PMID:21630458
- spoIIE: enables, IPI with UniProtKB:P16971 PMID:25374563; enables, IPI with UniProtKB:P45870 PMID:25374563
- ydjH: enables, IPI with UniProtKB:O34789 PMID:34777311; enables, IPI with UniProtKB:P54617 PMID:34777311; enables, IPI with UniProtKB:O34434 PMID:34777311
- engB (Probable GTP-binding protein EngB): enables, IPI with UniProtKB:P02394 PMID:17981968; enables, IPI with UniProtKB:P46898 PMID:17981968; enables, IPI with UniProtKB:Q06797 PMID:17981968
- cotY (Spore coat protein Y): enables, IPI with UniProtKB:Q08312 PMID:19304857
- forC: enables, IPI with UniProtKB:O34681 PMID:40855134; enables, IPI with UniProtKB:O34681 PMID:34748728
- ctpB: enables, IPI with UniProtKB:P26936 PMID:24243021
- sigK (RNA polymerase sigma-K factor): enables, IPI with UniProtKB:P26937 PMID:19805276
- gapA: enables, IPI with UniProtKB:P39914 PMID:33722570
- ctaA: enables, IPI with UniProtKB:O31652 PMID:15491161
- cotW (Spore coat protein W): enables, IPI with UniProtKB:Q08309 PMID:19304857
- rocG: enables, IPI with UniProtKB:P20668 PMID:17994626
- sigO (RNA polymerase sigma factor SigO): enables, IPI with UniProtKB:C0H3R4 PMID:19940246
- pbpF: enables, IPI with UniProtKB:Q01466 PMID:17427287
- kinA: enables, IPI with UniProtKB:P06628 PMID:19040634; enables, IPI with UniProtKB:Q7WY62 PMID:19040634; enables, IPI with UniProtKB:P06628 PMID:21346797
- desK: enables, IPI with UniProtKB:O34723 PMID:19805278
- ccpA: enables, IPI with UniProtKB:P08877 PMID:21630458; enables, IPI with UniProtKB:P08877 PMID:22512862; enables, IPI with UniProtKB:P20429 PMID:22512862
- dnaN (Beta sliding clamp): enables, IPI with UniProtKB:P37542 PMID:16461910; enables, IPI with UniProtKB:P37542 PMID:21630458; enables, IPI with UniProtKB:P37542 PMID:12060778
- cotV (Spore coat protein V): enables, IPI with UniProtKB:Q08310 PMID:19304857
- sufS: enables, IPI with UniProtKB:O32163 PMID:21236255
- tagH (Teichoic acids export ATP-binding protein TagH): enables, IPI with UniProtKB:P42953 PMID:18156271; enables, IPI with UniProtKB:Q01467 PMID:18156271
- dnaC: enables, IPI with UniProtKB:P06567 PMID:16796675; enables, IPI with UniProtKB:P06567 PMID:19192185; enables, IPI with UniProtKB:P06567 PMID:21630458
- prkC: enables, IPI with UniProtKB:O31435 PMID:25278935; enables, IPI with UniProtKB:P37562 PMID:25278935; enables, IPI with UniProtKB:P96716 PMID:25278935
- codY: enables, IPI with UniProtKB:P20429 PMID:22512862; enables, IPI with UniProtKB:P25144 PMID:22512862
- yhdL (Probable anti-sigma-M factor YhdL): enables, IPI with UniProtKB:O07580 PMID:14993308
- fruA (PTS system fructose-specific EIIABC component): enables, IPI with UniProtKB:O34755 PMID:21630458
- minC: enables, IPI with UniProtKB:Q01464 PMID:25374563
- tnrA: enables, IPI with UniProtKB:P12425 PMID:21435182; enables, IPI with UniProtKB:P40758 PMID:21435182; enables, IPI with UniProtKB:P12425 PMID:23535029
- mreB (Cell shape-determining protein MreB): enables, IPI with UniProtKB:P33166 PMID:19192185; enables, IPI with UniProtKB:P33166 PMID:20133608
- rplL (Large ribosomal subunit protein bL12): enables, IPI with UniProtKB:P38424 PMID:17981968
- ywqC (Probable capsular polysaccharide biosynthesis protein YwqC): enables, IPI with UniProtKB:P71051 PMID:25278935; enables, IPI with UniProtKB:P96716 PMID:25278935; enables, IPI with UniProtKB:P16971 PMID:25374563
- abbA (Antirepressor protein AbbA): enables, IPI with UniProtKB:P08874 PMID:18840696
- scpB (Segregation and condensation protein B): enables, IPI with UniProtKB:P35154 PMID:12065423; enables, IPI with UniProtKB:P51834 PMID:12065423; enables, IPI with UniProtKB:P35154 PMID:21630458
- spoVID: enables, IPI with UniProtKB:P14016 PMID:22773792; enables, IPI with UniProtKB:P35149 PMID:19702880; enables, IPI with UniProtKB:P35149 PMID:19775244
- eno: enables, IPI with UniProtKB:O31774 PMID:21803996
- spxO (Anti-adapter protein SpxO): enables, IPI with UniProtKB:O31606 PMID:21378193
- salA: enables, IPI with UniProtKB:P39914 PMID:33722570
- phrF: enables, IPI with UniProtKB:P71002 PMID:22215984
- tagO: enables, IPI with UniProtKB:Q01467 PMID:18156271
- yqbD (Uncharacterized protein YqbD): enables, IPI with UniProtKB:O31501 PMID:21630458; enables, IPI with UniProtKB:P96706 PMID:21630458
- pnp (Polyribonucleotide nucleotidyltransferase): enables, IPI with UniProtKB:O31774 PMID:21803996

protein disulfide isomerase activity (molecular function, GO:0003756)
- brxA: enables, IMP PMID:19653655

protein histidine kinase activity (molecular function, GO:0004673)
- lnrJ (Sensor histidine kinase LnrJ): enables, ISS
- walK (Sensor histidine kinase WalK): enables, EXP PMID:11758928
- natK (Sensor histidine kinase NatK): enables, ISS

protein homodimerization activity (molecular function, GO:0042803)
- aadK: enables, IDA PMID:15984036
- cymR: enables, IDA PMID:18974048
- nagA: enables, IDA PMID:14557261
- queE: enables, IDA PMID:23194065
- ohrR: enables, IDA PMID:16209951
- ctpB: enables, IDA PMID:24243021
- cysK: enables, IDA PMID:18974048

protein kinase activity (molecular function, GO:0004672)
- desK: enables, IDA PMID:19805278

protein lysine deacetylase activity (molecular function, GO:0033558)
- acuC: enables, IDA (has input UniProtKB:P39062) PMID:39019872; enables, IDA (has input UniProtKB:P39062) PMID:16855235

protein serine/threonine kinase activity (molecular function, GO:0004674)
- prkC: enables, IDA PMID:18984160

protein-N(PI)-phosphohistidine-sucrose phosphotransferase system transporter activity (molecular function, GO:0022878)
- sacP (PTS system sucrose-specific EIIBC component): enables, EXP PMID:3122206

protein-N-terminal amino-acid acetyltransferase activity (molecular function, GO:0004596)
- yjcK (Probable N-acetyltransferase YjcK): enables, ISS

protein-lysine-acetyltransferase activity (molecular function, GO:0061733)
- acuA: enables, IDA (has input UniProtKB:P23971) PMID:39422507

protoporphyrin ferrochelatase activity (molecular function, GO:0004325)
- efeB: enables, ISS

purine-specific mismatch base pair DNA N-glycosylase activity (molecular function, GO:0000701)
- mutY (Adenine DNA glycosylase): enables, ISS

pyridoxal phosphate binding (molecular function, GO:0030170)
- ntdA: enables, IDA PMID:24097983
- dat: enables, ISS
- kbl: enables, ISS

pyruvate carboxylase activity (molecular function, GO:0004736)
- pyc (Pyruvate carboxylase): enables, EXP PMID:4146915; enables, EXP PMID:35130724

quinolinate synthetase A activity (molecular function, GO:0008987)
- nadA (Quinolinate synthase): enables, EXP PMID:18959769

rRNA (uridine-C5-)-methyltransferase activity (molecular function, GO:0070041)
- rlmCD: enables, IDA PMID:21824914

rRNA binding (molecular function, GO:0019843)
- rqcP: enables, IDA PMID:34255840
- vmlR: enables, IDA PMID:30126986
- rqcP2: enables, IDA PMID:38811035
- mutSB: enables, IDA PMID:35264791

rhamnogalacturonan endolyase activity (molecular function, GO:0102210)
- yesW: enables, EXP PMID:19193638; enables, EXP PMID:17449691

riboflavin kinase activity (molecular function, GO:0008531)
- ribC: enables, ISS

ribokinase activity (molecular function, GO:0004747)
- ccrZ: enables, IDA PMID:35576203

ribonuclease M5 activity (molecular function, GO:0043822)
- rnmV: enables, IDA PMID:402365

ribonuclease P RNA binding (molecular function, GO:0033204)
- ylxR: enables, IDA PMID:38050972
- rnpA: enables, IDA PMID:11258888

ribonuclease P activity (molecular function, GO:0004526)
- rnpA: enables, IDA PMID:11258888

ribonuclease inhibitor activity (molecular function, GO:0008428)
- ylxR: enables, IMP PMID:38050972

ribonucleoside-diphosphate reductase activity, thioredoxin disulfide as acceptor (molecular function, GO:0004748)
- nrdE (Ribonucleoside-diphosphate reductase subunit alpha): enables, IMP PMID:8969495

ribose phosphate diphosphokinase activity (molecular function, GO:0004749)
- prs (Ribose-phosphate pyrophosphokinase): enables, EXP PMID:16008562; enables, EXP PMID:2169413

ribosomal large subunit binding (molecular function, GO:0043023)
- rqcP: contributes to, IDA PMID:34255840
- rqcP2: enables, IDA PMID:38811035
- mutSB: enables, IDA PMID:38177497; enables, IDA PMID:35264791
- rqcH: enables, IDA PMID:31155236; contributes to, IDA PMID:33259810

ribosome binding (molecular function, GO:0043022)
- rae1: enables, IDA PMID:28363943

scyllo-inositol dehydrogenase (NADP+) activity (molecular function, GO:0102497)
- iolU (scyllo-inositol 2-dehydrogenase (NADP(+)) IolU): enables, IDA PMID:28043209
- iolW: enables, IDA PMID:28043209; enables, IDA PMID:20133360

serine racemase activity (molecular function, GO:0030378)
- racX: enables, EXP PMID:28894939

serine-type D-Ala-D-Ala carboxypeptidase activity (molecular function, GO:0009002)
- ponA: enables, ISS
- pbpD: enables, ISS
- pbpG: enables, ISS
- dacA: enables, ISA PMID:3087956
- pbpF: enables, ISS

serine-type endopeptidase activity (molecular function, GO:0004252)
- lexA (LexA repressor): enables, EXP PMID:8969214
- clpP: enables, EXP PMID:20305655
- aprE: enables, EXP PMID:7589571
- ctpB: enables, EXP PMID:24243021
- prkA: enables, EXP PMID:36041628

serine-type peptidase activity (molecular function, GO:0008236)
- epr: enables, IDA PMID:17666034
- vpr: enables, IDA PMID:17666034
- aprE: enables, IDA PMID:17666034

sigma factor antagonist activity (molecular function, GO:0016989)
- rsbW (Serine-protein kinase RsbW): enables, IMP PMID:8468294
- flgM (Negative regulator of flagellin synthesis): enables, IMP PMID:25313396

signal peptidase activity (molecular function, GO:0009003)
- sipW (Signal peptidase I W): enables, EXP PMID:9694797

single-stranded DNA 3'-5' DNA exonuclease activity (molecular function, GO:0008310)
- mrfB: enables, IDA PMID:38661211

site-specific DNA-methyltransferase (adenine-specific) activity (molecular function, GO:0009007)
- ydiP: enables, NAS PMID:11751814
- ydiO: enables, NAS PMID:11751814

sodium:proton antiporter activity (molecular function, GO:0015385)
- mleN (Malate-2H(+)/Na(+)-lactate antiporter): enables, IDA PMID:10903309
- mrpD (Na(+)/H(+) antiporter subunit D): enables, IMP PMID:20509166
- mrpA (Na(+)/H(+) antiporter subunit A): enables, IMP PMID:20509166

succinate dehydrogenase (quinone) activity (molecular function, GO:0008177)
- sdhA: enables, ISS

sugar-phosphatase activity (molecular function, GO:0050308)
- araL: enables, EXP PMID:21575135; enables, EXP PMID:25848029

sulfate binding (molecular function, GO:0043199)
- rnpA: enables, IDA PMID:16185070; enables, IDA PMID:11258888

tRNA (5-methylaminomethyl-2-thiouridylate)(34)-methyltransferase activity (molecular function, GO:0004808)
- mnmM (tRNA (mnm(5)s(2)U34)-methyltransferase): enables, EXP PMID:36762482

tRNA (N(6)-L-threonylcarbamoyladenosine(37)-C(2))-methylthiotransferase activity (molecular function, GO:0035598)
- mtaB: enables, IMP PMID:20472640

tRNA (adenine(22)-N1)-methyltransferase activity (molecular function, GO:0160105)
- trmK: enables, IDA PMID:18420655

tRNA (guanine(46)-N7)-methyltransferase activity (molecular function, GO:0008176)
- trmB (tRNA (guanine-N(7)-)-methyltransferase): enables, EXP PMID:16600901

tRNA (uracil(54)-C5)-methyltransferase activity, 5,10-methylenetetrahydrofolate-dependent (molecular function, GO:0047151)
- trmFO (Methylenetetrahydrofolate--tRNA-(uracil-5-)-methyltransferase TrmFO): enables, EXP PMID:16027442; enables, EXP PMID:17673080

tRNA binding (molecular function, GO:0000049)
- rqcP: enables, IDA PMID:34255840
- vmlR: enables, IDA PMID:30126986
- rqcP2: enables, IDA PMID:38811035
- rqcH: enables, IDA PMID:31155236; contributes to, IDA PMID:34255840

tRNA dihydrouridine synthase activity (molecular function, GO:0017150)
- dus1 (Probable tRNA-dihydrouridine synthase 1): enables, ISS
- dus2 (Probable tRNA-dihydrouridine synthase 2): enables, ISS

tRNA-2-methylthio-N(6)-dimethylallyladenosine(37) synthase activity (molecular function, GO:0035597)
- miaB: enables, IMP PMID:20472640

tRNA-specific ribonuclease activity (molecular function, GO:0004549)
- wapA: enables, IDA PMID:23572593

tartrate decarboxylase activity (molecular function, GO:0050319)
- ycsA: enables, ISS

tartrate dehydrogenase activity (molecular function, GO:0009027)
- ycsA: enables, ISS

tetrahydrofolylpolyglutamate synthase activity (molecular function, GO:0004326)
- folC: enables, ISS
